arcA-2 iModulon
Salmonella enterica Typhimurium LT2, iModulonDB, dataset core

Regulator: arcA
Category: Uncharacterized
Overlap with the known regulon: precision 7%, recall 90%
Method: independent component analysis of an RNA expression compendium
Expression variance explained: 0.79%

Member genes:
- hpaC (STM1098): 4-hydroxyphenylacetate catabolism protein [Function unknown]
- astC (STM1303): succinylornithine transaminase [Amino acid transport and metabolism]
- astA (STM1304): arginine succinyltransferase [Amino acid transport and metabolism]
- astD (STM1305): succinylglutamic semialdehyde dehydrogenase [Energy production and conversion]
- astB (STM1306): succinylarginine dihydrolase [Amino acid transport and metabolism]
- astE (STM1307): succinylglutamate desuccinylase [Amino acid transport and metabolism]
- oppF (STM1742): oligopeptide transport protein [Inorganic ion transport and metabolism]
- oppC (STM1744): oligopeptide transport protein [Inorganic ion transport and metabolism]
- dadX (STM1802): alanine racemase 2 [Amino acid transport and metabolism]
- cspC (STM1837): cold shock protein [Transcription]
- hisP (STM2351): histidine and lysine/arginine/ornithine transport protein [Amino acid transport and metabolism]
- hisQ (STM2353): histidine and lysine/arginine/ornithine transport system [Amino acid transport and metabolism]
- hisJ (STM2354): histidine transport protein [Amino acid transport and metabolism]
- fadL (STM2391): transport of long-chain fatty acids [Lipid transport and metabolism]
- STM2789: putative cytoplasmic protein [Energy production and conversion]
- ygaF (STM2790): putative sarcosine oxidase-like protein [Function unknown]
- gabD (STM2791): NADP-dependent succinate-semialdehyde dehydrogenase I [Energy production and conversion]
- gabT (STM2792): 4-aminobutyrate aminotransferase [Coenzyme transport and metabolism]
- gabP (STM2793): RpoS dependent gamma-aminobutyrate transport protein [Amino acid transport and metabolism]
- ygaE (STM2794): putative GntR family transcriptional repressor [Transcription]
- dppF (STM3626): dipeptide transport protein [Inorganic ion transport and metabolism]
- dppD (STM3627): dipeptide transport protein [Inorganic ion transport and metabolism]
- dppC (STM3628): dipeptide transport protein 2 [Inorganic ion transport and metabolism]
- dppB (STM3629): dipeptide transport protein 1 [Inorganic ion transport and metabolism]
- fadA (STM3982): 3-ketoacyl-CoA thiolase [Lipid transport and metabolism]
- fadB (STM3983): 3-hydroxyacyl-coA dehydrogenase of 4-enzyme FadB protein [Lipid transport and metabolism]
- yjcG (STM4273): putative SSS family transport protein [Inorganic ion transport and metabolism]
- yjcH (STM4274): putative inner membrane protein [Function unknown]
- acs (STM4275): acetyl-CoA synthetase [Nucleotide transport and metabolism]
